# ribosomal protein S6 kinase activity

Organism: Bos taurus
Source: Gene Ontology annotations
Aspect: molecular function
Evidence codes: IBA biological aspect of ancestor; IEA electronic annotation

Catalysis of the reaction: ribosomal protein S6 + ATP = ribosomal protein S6 phosphate + ATP.

Genes annotated directly (2):
- RPS6KA2 (ribosomal protein S6 kinase A2): enables, IEA
- RPS6KA6 (ribosomal protein S6 kinase A6): enables, IBA

Identifier: GO:0004711
Parent terms: is a protein serine/threonine kinase activity
